Gene list: regulation of interleukin-2 biosynthetic process
Species: Homo sapiens
Database: Harmonizome dataset GO Biological Process Annotations
Description: Any process that modulates the frequency, rate or extent of the chemical reactions and pathways resulting in the formation of interleukin-2. (Gene Ontology, GO_0045076)
Link: http://amigo.geneontology.org/amigo/term/GO:0045076
Set type: biological process
Association: gene-biological process associations from curated gene annotations
Measurement: association by literature curation

Genes (19):
- CARD11 (caspase recruitment domain family member 11)
- CARD9 (caspase recruitment domain family member 9)
- CD276 (CD276 molecule)
- CD28 (CD28 molecule)
- CD3E (CD3 epsilon subunit of T-cell receptor complex)
- CD4 (CD4 molecule)
- CD80 (CD80 molecule)
- CD86 (CD86 molecule)
- FOXP3 (forkhead box P3)
- GLMN (glomulin)
- IL17F (interleukin 17F)
- IL1A (interleukin 1 alpha)
- IL1B (interleukin 1 beta)
- IRF4 (interferon regulatory factor 4)
- LAG3 (lymphocyte activating 3)
- PRKCQ (protein kinase C theta)
- SFTPD (surfactant protein D)
- STAT5A (signal transducer and activator of transcription 5A)
- STAT5B (signal transducer and activator of transcription 5B)
